# medulla non-directional M6 local neuron 7

Organism: Drosophila melanogaster
Source: Alliance of Genome Resources curated wild-type expression

Non-directional local neuron that is restricted to layer 6 of the medulla. Its soma is in the dorsal region of the lateral cell body rind. This neuron arborizes across the whole of the M6 layer, covering around 387 columns.

Genes expressed here (1):
- Trhn (Tryptophan hydroxylase neuronal): (adult stage, in situ reporter) PMID:24782245

Identifier: FBbt:00111074
Synonyms: nondirectional M6-LN7
Parent terms: is a medulla non-directional M6 local neuron
